MAF (MAF bZIP transcription factor)
Homo sapiens, ChEA3 tissue library, adipose

Content: genes co-expressed with the factor in samples of this tissue

Co-expressed genes (300):
FCGR2B, IL10RA, MS4A6A, SIGLEC1, IQGAP2, CSF1R, ZNF641, RNASE1, MRC1, LYVE1, C2CD5, TPSAB1, PLEKHG1, MAFB, RP11-488C13.1, CD209, RBM33, CYBB, ZCCHC2, C1QTNF7, ADHFE1, LILRB5, MS4A7, MS4A4A, TSHZ1,
CABP4, SCARA5, CLEC10A, PIGA, FRMD4B, SLC8B1, NRF1, MMRN1, SYK, C1QC, DELEC1, HPSE, RP5-877J2.1, DNAH1, CPVL, F13A1, VSIG2, C2, SLC67A1-AS, TMEM176A, GGTA1P, ACADL, DENND4B, FOLR2, CTD-2265D6.2,
PATZ1, GOLGA2P5, SLCO2B1, RP11-315D16.2, NRROS, CMKLR1, ARHGAP10, THAP12P2, UBQLNL, STUM, P2RY14, RP11-325P15.1, PPP1R26P4, MYO7A, MRPS21P1, CD163L1, AC004158.1, CH17-64J14.4, DAPK2, ZFP36L2, XK, DUSP22, MTATP6P2, GDPD1, NFE2L3,
RGL1, RP11-424C20.2, SLC38A6, MTERF4, FPR3, C1QA, TMEM213, GPR34, DCDC2, WDR33, NCF1, SLC24A3, RCHY1, TLR5, OLFML1, SETP5, SELENOP, STAG3L2, CD4, PIK3AP1, PARP12, DIPK2B, OTULINL, GFRA2, TLR7,
GTF2IP1, IRF5, FLCN, HEXIM1, C1QB, STAB1, RNASE6, ZSCAN2, MXI1, CD302, HDAC4, AC006116.27, MMRN2, CD74, TUBD1, PLXDC1, MITF, SLC37A2, OAZ3, SLC40A1, SHE, RAB29, UBXN11, RCSD1, WDR48,
FCGR2C, RENBP, GNA15, STOX2, TPRG1, ABLIM1, EMB, MRE11, ST6GAL1, CD84, FLI1, CH17-385C13.2, HLA-DPA1, ZNF43, SLC24A1, HLA-DRA, HRK, MIDEAS, TSTD2, HIPK1, HSPBAP1, CDS2, FGD2, ARHGEF6, FSD1,
LA16C-431H6.6, N4BP2L1, PTPN6, MS4A14, REC8, KIT, TRIM13, PARD6G, MTSS1, LPAR5, NCF4, LYSMD3, PGM5, TSHZ2, RASSF3, TBC1D22A, LPAR6, ANKRD40, HLA-DPB1, LHX6, FGFR1OP2, FCER1G, B3GNT2, RRAGD, DOCK8,
ZNF510, MT-CO1, HLA-DMB, FUCA1, BACH2, CD86, TNFSF13, GSAP, TNXB, SEMA3F, CBX7, MARCHF1, LCP2, CTD-3088G3.8, CTC-281F24.3, CIITA, LRRC25, VNN1, LRATD2, H2BC26, GPBAR1, C3AR1, IL18, FAM86C2P, LNX2,
MFNG, ABCA10, IPO8, CLK1, CUL9, SHTN1, TNFSF8, WSB1, PLBD1, KLF8, SUCNR1, AIF1, ADAP2, CALCR, DOCK2, DOP1A, VENTX, GPC3, INAFM1, RNF130, NAA80, PHYKPL, RAB11A, XKR8, IGSF21,
CYP4X1, CD14, TNFRSF1B, RP11-705C15.2, SPARCL1, ARHGEF15, HSPA7, GARNL3, SORBS1, CYTH4, BIN2, ZSCAN29, GABRE, NPHP3, ARRB2, A2M, IL6R, NEURL1B, FAUP1, NFAT5, ATF1, FOXF2, ADAMTS5, IRF8, PTGER4,
ZNF704, CTSH, CELF2, ABCA9, FGL2, LMBRD1, BTK, SOX18, USF2, PRELP, ID4, CD34, CEP68, NYNRIN, PDGFC, TMEM132C, C1orf162, ARPIN, MKNK1, ALOX5AP, ARHGAP27, FES, SLC43A2, PTPN18, LGI2,
CYRIA, MPEG1, TFEC, ECM2, CLIC2, HLA-DOA, NFIB, SRSF4, TJAP1, RERG, PPP1R21, DNAAF9, TIPE2, FAXDC2, TXNIP, GALNT16, P2RY13, ARHGAP4, PHF11, TMEM273, RAB39A, L3MBTL4, EPB41L2, NCKAP1L, KMT2B
